Set: slc6a3
Organism: Homo sapiens
Source: Harmonizome dataset GeneRIF Biological Term Annotations
Set type: biological term
Association: gene-biological term associations from literature-supported statements describing functions of genes
Measurement: association by literature curation
solute carrier family 6 (neurotransmitter transporter), member 3. This gene encodes a dopamine transporter which is a member of the sodium- and chloride-dependent neurotransmitter transporter family. The 3' UTR of this gene contains a 40 bp tandem repeat, referred to as a variable number tandem repeat or VNTR, which can be present in 3 to 11 copies. Variation in the number of repeats is associated with idiopathic epilepsy, attention-deficit hyperactivity disorder, dependence on alcohol and cocaine, susceptibility to Parkinson disease and protection against nicotine dependence.[provided by RefSeq, Nov 2009] (NCBI Entrez Gene Database, 6531)

Genes (14):
ABCB1, ANKK1, BRAT1, CRADD, DRD2, DRD3, DRD4, DRD5, FLVCR1, GSTP1, HARS1, SLC6A3, SNIP1, TUBGCP6
